Organism: Homo sapiens
Source: miEAA, GO Annotations indirect mature

microRNAs (281):
hsa-miR-665, hsa-miR-1185-2-3p, hsa-miR-1279, hsa-miR-24-3p, hsa-miR-4505, hsa-miR-324-5p, hsa-miR-3663-5p, hsa-miR-8485, hsa-miR-21-5p, hsa-miR-4435, hsa-miR-4701-5p, hsa-miR-892c-3p, hsa-miR-373-5p, hsa-miR-27b-3p, hsa-miR-6843-3p, hsa-miR-455-3p, hsa-miR-3685, hsa-miR-371a-5p, hsa-miR-4454, hsa-miR-4700-3p, hsa-miR-144-3p, hsa-miR-4731-5p, hsa-miR-6787-5p, hsa-miR-1245a, hsa-miR-4307,
hsa-miR-19b-3p, hsa-miR-1277-5p, hsa-miR-1185-1-3p, hsa-miR-548a-3p, hsa-miR-182-3p, hsa-miR-3689a-3p, hsa-miR-190a-3p, hsa-miR-6720-5p, hsa-miR-183-5p, hsa-miR-6745, hsa-miR-106a-5p, hsa-miR-1305, hsa-miR-214-3p, hsa-miR-320a-3p, hsa-miR-7114-5p, hsa-miR-7-2-3p, hsa-miR-4729, hsa-miR-423-3p, hsa-miR-5787, hsa-miR-8063, hsa-miR-485-5p, hsa-miR-4743-3p, hsa-miR-6819-3p, hsa-miR-4477a, hsa-miR-206,
hsa-miR-4465, hsa-miR-4803, hsa-miR-590-3p, hsa-miR-4785, hsa-miR-7-1-3p, hsa-miR-486-3p, hsa-miR-6779-5p, hsa-miR-6513-3p, hsa-miR-26a-5p, hsa-miR-101-3p, hsa-miR-3202, hsa-miR-6797-3p, hsa-miR-125b-5p, hsa-miR-93-3p, hsa-miR-4789-5p, hsa-miR-6772-3p, hsa-miR-135b-5p, hsa-miR-4775, hsa-miR-135a-5p, hsa-miR-383-3p, hsa-miR-877-3p, hsa-miR-24-1-5p, hsa-miR-4666a-3p, hsa-miR-5196-5p, hsa-miR-329-3p,
hsa-miR-3924, hsa-miR-137-3p, hsa-let-7f-1-3p, hsa-miR-1273h-5p, hsa-miR-6131, hsa-miR-642a-5p, hsa-miR-6883-5p, hsa-miR-3689b-3p, hsa-miR-5692c, hsa-miR-890, hsa-miR-6780a-3p, hsa-miR-3158-5p, hsa-miR-98-5p, hsa-miR-4747-5p, hsa-miR-192-5p, hsa-miR-4477b, hsa-miR-944, hsa-miR-3913-5p, hsa-miR-197-3p, hsa-miR-8079, hsa-miR-145-5p, hsa-miR-199a-5p, hsa-miR-4755-3p, hsa-miR-30b-5p, hsa-miR-4448,
hsa-miR-4433a-5p, hsa-miR-302d-5p, hsa-miR-6824-3p, hsa-miR-372-5p, hsa-miR-362-3p, hsa-miR-6499-3p, hsa-miR-4728-5p, hsa-miR-548e-3p, hsa-miR-3198, hsa-miR-128-3p, hsa-miR-6892-5p, hsa-miR-18a-3p, hsa-miR-7856-5p, hsa-miR-3165, hsa-miR-6892-3p, hsa-miR-6840-3p, hsa-miR-6869-5p, hsa-miR-141-5p, hsa-miR-4294, hsa-miR-3074-3p, hsa-let-7c-5p, hsa-miR-6811-3p, hsa-miR-367-3p, hsa-miR-616-5p, hsa-miR-1297,
hsa-miR-5582-3p, hsa-miR-107, hsa-miR-29c-3p, hsa-miR-378a-3p, hsa-miR-371b-5p, hsa-miR-149-3p, hsa-miR-302f, hsa-miR-6780a-5p, hsa-miR-126-5p, hsa-miR-3689c, hsa-miR-3663-3p, hsa-miR-519d-5p, hsa-miR-6848-3p, hsa-miR-130b-5p, hsa-let-7f-2-3p, hsa-miR-6785-5p, hsa-miR-143-3p, hsa-miR-3941, hsa-miR-375-3p, hsa-miR-32-3p, hsa-miR-6722-5p, hsa-miR-663a, hsa-miR-2276-5p, hsa-miR-548az-3p, hsa-miR-4272,
hsa-miR-627-3p, hsa-miR-103a-3p, hsa-miR-32-5p, hsa-miR-6764-3p, hsa-miR-431-5p, hsa-miR-6823-3p, hsa-miR-152-3p, hsa-miR-3975, hsa-miR-548c-3p, hsa-miR-296-3p, hsa-miR-1908-5p, hsa-miR-6799-5p, hsa-miR-6849-3p, hsa-let-7b-5p, hsa-let-7b-3p, hsa-miR-130a-3p, hsa-miR-194-5p, hsa-miR-5011-5p, hsa-miR-452-5p, hsa-miR-744-5p, hsa-miR-106b-3p, hsa-miR-369-3p, hsa-miR-4490, hsa-miR-6877-3p, hsa-miR-603,
hsa-miR-495-3p, hsa-miR-4695-5p, hsa-miR-7849-3p, hsa-miR-624-3p, hsa-miR-506-3p, hsa-miR-10b-5p, hsa-miR-6721-5p, hsa-miR-2054, hsa-miR-3174, hsa-miR-331-3p, hsa-miR-1289, hsa-miR-4740-3p, hsa-miR-25-3p, hsa-miR-6781-3p, hsa-miR-124-3p, hsa-miR-125a-5p, hsa-miR-215-5p, hsa-miR-30c-2-3p, hsa-miR-4722-5p, hsa-miR-550a-5p, hsa-miR-5688, hsa-miR-384, hsa-miR-34a-5p, hsa-miR-2682-3p, hsa-miR-381-3p,
hsa-miR-4787-5p, hsa-miR-429, hsa-miR-567, hsa-miR-2114-3p, hsa-miR-19a-3p, hsa-miR-4309, hsa-miR-3179, hsa-miR-330-3p, hsa-miR-5692b, hsa-miR-4707-3p, hsa-miR-6512-3p, hsa-miR-5690, hsa-miR-7977, hsa-miR-6513-5p, hsa-miR-300, hsa-miR-6076, hsa-miR-302a-5p, hsa-miR-374b-5p, hsa-miR-3188, hsa-miR-5007-3p, hsa-miR-4795-3p, hsa-miR-570-3p, hsa-miR-6821-3p, hsa-let-7a-3p, hsa-miR-155-5p,
hsa-miR-363-5p, hsa-miR-30c-1-3p, hsa-miR-335-5p, hsa-miR-924, hsa-miR-149-5p, hsa-miR-7106-5p, hsa-miR-15a-5p, hsa-miR-29a-3p, hsa-miR-6884-5p, hsa-miR-193b-3p, hsa-miR-181d-3p, hsa-miR-3122, hsa-miR-200b-3p, hsa-miR-606, hsa-miR-503-3p, hsa-miR-6514-3p, hsa-miR-378a-5p, hsa-miR-548f-3p, hsa-miR-6516-5p, hsa-miR-3187-3p, hsa-miR-7-5p, hsa-miR-98-3p, hsa-miR-588, hsa-miR-2467-5p, hsa-miR-297,
hsa-miR-26b-5p, hsa-miR-8084, hsa-miR-450a-1-3p, hsa-miR-374a-5p, hsa-miR-5697, hsa-miR-6788-5p, hsa-miR-3135b, hsa-miR-6755-3p, hsa-miR-4676-3p, hsa-miR-30b-3p, hsa-miR-27a-3p, hsa-miR-4639-5p, hsa-miR-92a-3p, hsa-miR-558, hsa-miR-6790-3p, hsa-miR-4652-3p, hsa-miR-615-3p, hsa-miR-548ar-3p, hsa-miR-200c-3p, hsa-miR-302b-5p, hsa-miR-127-5p, hsa-miR-4774-5p, hsa-miR-134-3p, hsa-miR-6509-3p, hsa-miR-548s,
hsa-miR-186-5p, hsa-miR-214-5p, hsa-miR-181a-2-3p, hsa-miR-4268, hsa-miR-887-5p, hsa-miR-6083

microRNA set: negative regulation of heterotypic cell-cell adhesion (GO:0034115)
